Organism: Homo sapiens
Source: Harmonizome dataset HMDB Metabolites of Enzymes
Set type: metabolite
Association: protein-metabolite associations by manual literature curation
Measurement: association by literature curation

Genes (42):
- PLD1 (phospholipase D1)
- ATP10B (ATPase phospholipid transporting 10B (putative))
- ATP8A2 (ATPase phospholipid transporting 8A2)
- PLA2G4A (phospholipase A2 group IVA)
- PLSCR5 (phospholipid scramblase family member 5)
- PLA2G3 (phospholipase A2 group III)
- ATP8B4 (ATPase phospholipid transporting 8B4 (putative))
- PLA2G5 (phospholipase A2 group V)
- PLD3 (phospholipase D family member 3)
- PLA2G2D (phospholipase A2 group IID)
- PEBP1 (phosphatidylethanolamine binding protein 1)
- ATP8B1 (ATPase phospholipid transporting 8B1)
- SELENOI (selenoprotein I)
- PLA2G12B (phospholipase A2 group XIIB)
- PLSCR3 (phospholipid scramblase 3)
- ATP10D (ATPase phospholipid transporting 10D (putative))
- PLA2G10 (phospholipase A2 group X)
- PEBP4 (phosphatidylethanolamine binding protein 4)
- PEMT (phosphatidylethanolamine N-methyltransferase)
- ATP11C (ATPase phospholipid transporting 11C (ATP11C blood group))
- PLA2G1B (phospholipase A2 group IB)
- PLSCR2 (phospholipid scramblase 2)
- ATP8A1 (ATPase phospholipid transporting 8A1)
- PLA2G2E (phospholipase A2 group IIE)
- PISD (phosphatidylserine decarboxylase)
- PLD4 (phospholipase D family member 4)
- ATP9A (ATPase phospholipid transporting 9A)
- ATP8B3 (ATPase phospholipid transporting 8B3)
- PLTP (phospholipid transfer protein)
- PLA2G2F (phospholipase A2 group IIF)
- PLA2G4B (phospholipase A2 group IVB)
- ATP10A (ATPase phospholipid transporting 10A (putative))
- PLSCR4 (phospholipid scramblase 4)
- ATP11A (ATPase phospholipid transporting 11A)
- PLA2G6 (phospholipase A2 group VI)
- PLD2 (phospholipase D2)
- NAPEPLD (N-acyl phosphatidylethanolamine phospholipase D)
- ABHD4 (abhydrolase domain containing 4, N-acyl phospholipase B)
- PLSCR1 (phospholipid scramblase 1)
- ATP8B2 (ATPase phospholipid transporting 8B2)
- ATP11B (ATPase phospholipid transporting 11B (putative))
- CEPT1 (choline/ethanolamine phosphotransferase 1)

Gene set: PE(20:3(8Z,11Z,14Z)/18:4(6Z,9Z,12Z,15Z))
Link: http://www.hmdb.ca/metabolites/HMDB09360
